Organism: Homo sapiens
Source: miEAA, miRBase Pubmed precursor

microRNAs (1):
- hsa-mir-9500

microRNA set: 24658401
